Set: bed nucleus of the stria terminalis, laterocentral division
Species: Mus musculus (genes given as human orthologs)
Database: Harmonizome dataset Allen Brain Atlas Adult Mouse Brain Tissue Gene Expression Profiles
Set type: tissue
Association: gene-tissue associations by differential expression of gene across tissues
Measurement: gene expression by in situ hybridization

High expression (648):
CIDEC, MSRB3, SPOCK3, RGS2, PTCHD3, KCNJ2, CDC42EP3, CCNA2, TIFA, RIC8B, CRYBG3, PCNA, CLIC3, RGS20, SRSF7, GPR6, C3orf70, SMAD4, ITGA5, CDK4, HTR1B, PABPC4L, FRMD8, KCNA4, RRM2,
FGF6, SLC25A27, GBGT1, TPST1, ADCY5, KDM3A, ZSWIM6, ARL4D, RGS9BP, DZIP1L, SPTBN1, WDCP, DCX, PHC1, TMEM256, AP5Z1, GNAL, SOX8, CPNE5, TRAIP, BCL11B, RAB31, CDK19, H2BC4, RPS6KA5,
TPX2, CACNA2D3, SYNDIG1L, ERGIC2, DCHS1, CNST, PDPK1, SERPINA7, INF2, SMPD3, COL6A1, NETO1, CXADR, ARHGAP10, SPEG, TCP11X2, TOMM70, SPAG16, CLIC4, PPP2R2A, GAMT, CATSPERB, PHKA1, GPR146, SLC31A1,
RRAS, FLRT3, KCNQ5, RPTN, DMC1, KLHL7, PPP1CA, B9D1, TBC1D8, STK26, PPP1R1B, POU3F4, SF3B1, CXCR4, ACTN1, RAD51D, SOX2, PRKAR2B, CHLSN, SNIP1, DLX6, GALNT6, CEP63, IVNS1ABP, PTPN5,
ZNF280C, CRHR2, REM2, TENT2, S100A6, MAN1A1, TRIM59, CCND2, GAL3ST2, DRD1, ARG2, SLC44A1, KPNA2, MYT1L, STRN, LPO, MIEF2, RASD2, PINX1, PPP1R9A, CHMP1B, RCE1, SESN3, RNPEP, SH2D5,
TRERF1, PDE10A, PDYN, GPR88, DENND6A, GPRIN3, CFAP126, CHRM4, CDHR3, TRPC4, ADORA2A, TINF2, BCR, HEXB, SH3RF2, E2F5, SERPINA9, AKAP8L, CETN2, ARHGAP23, GPR15, ERICH1, CLEC4D, CLEC14A, VAMP7,
DPY19L3, GBP5, AKAP1, GPR83, PHETA2, TNFRSF19, GNA12, CEMIP2, PPP1R2, SPATA18, TTYH1, RGS9, DYNLRB2, CCDC125, SPN, SLCO5A1, HAAO, AP1S1, ST8SIA3, GUCY1A1, EGFR, FAM162B, RPS6KA4, IPPK, EIF4A1,
UNC79, CFD, ULK4, H1-6, MGMT, DNALI1, MYRF, GSG1L, LAMA3, PARD3, GLT6D1, RARRES2, PPP3CA, RNF8, DGAT2, DRD2, DSG2, TMEM131L, GNG7, PMEPA1, RBM28, RARB, C11orf96, DCLK2, MYO1D,
METTL9, TMEM263, CSNK1G1, H1-2, GABRG3, TRIM72, DRC1, GGA3, CA11, RASGRP2, SORBS1, P4HA1, SLC41A1, PCDHGA10, MN1, RAD18, KIAA0232, SERTAD4, S100PBP, HNRNPH1, WFS1, LZTS3, CROCC, DLX2, SPG21,
GRM7, MEIS2, CTNNA1, MED16, LCA5L, RYR1, SMARCA1, ZNF180, HEMK1, CACNG4, CSMD3, CEBPD, RNASET2, SGK1, CD4, SUN2, POLL, PSEN2, STEAP1, CFAP44, FLNA, PGM5, PRRX1, BAZ1A, CBR3,
DOCK10, GOLGA7, PPP1R14A, LCA5, RMDN1, CYP4A11, MCM7, CEL, TMEM116, ACVR1C, SYT6, FAM151B, PPP1R16B, LINGO3, ACY1, PTTG1IP, TESC, CHUK, ZCCHC24, CFAP70, MARK2, FBXO22, FRMPD2, ELMOD1, HACL1,
LRP6, HNRNPH3, KAZN, NUP93, RP2, SPHK2, ITGB1BP1, DNAH12, CA12, DEFB116, WDR86, CCDC187, SRM, NAA40, GNB4, PRC1, ERLIN1, METTL4, SNX25, RGS4, TMED7, MAK, SPMIP9, ARTN, SLC16A8,
AREL1, PNP, IL17RE, TMEM232, F13A1, APOLD1, CKAP2, CWC22, STXBP3, PGPEP1L, TMEM237, SMPDL3A, FAM110B, REC114, EDN1, ACAA2, MRTFB, TMEM47, SALL4, DYNLT5, TSPOAP1, ANKUB1, ADGRG7, OSBPL8, RSF1,
ELMO3, TMOD1, CHRNG, GPR149, GRM3, SLC35D3, ARPC2, GRK5, MTM1, ZDHHC9, MAPK1, RAP2B, GTF3C1, KRT13, VRK1, CHTF8, MMUT, SAXO4, KIF20A, PLCL2, ST6GALNAC2, ELAPOR1, CHMP3, LRRK2, DGKB,
FKBP1A, SH3PXD2B, TDRP, DCUN1D3, SOX4, FOXM1, DLEC1, CHD9, TXNDC16, DDX17, ZNF287, ZBTB20, NLRP12, ALG10, ACVRL1, TTLL10, EFHC2, GGH, MSX1, H2AC4, EFS, ERC2, TTLL8, PRLR, CA9,
WDR17, C1QA, LMNB1, HPSE2, GPRASP3, TOP2A, MROH7, FOXJ1, CSRP2, UGGT2, ARHGEF9, NAAA, EZR, PCDHGA9, CFAP43, OTULINL, FAM171A1, GCNT3, GPX1, COCH, NTS, WFDC2, CD14, SYT14, PRXL2C,
SRSF11, KCNK15, CECR2, TNIP3, STAG2, TPH1, EIF2A, EFHC1, CFAP141, ZNF606, DHX32, POU3F2, NPAS2, PRR15, B3GNT2, IDH2, ACY3, PCDHGA12, ANKRD45, RASGEF1B, MYO1A, TRMT61A, LRATD1, ZDHHC7, MCAT,
TACR1, C1QTNF2, RPS6KA2, INTS14, USP2, SBF2, FAR1, RPS6KA3, CCDC78, WNT16, DNAI4, ZC3H12D, FHIP2B, MUSK, ANKS1B, PLIN3, FGFRL1, GAD1, CFAP300, UBALD1, NAA30, KCNIP2, MYO7A, SERPINB9, CLIP4,
DGUOK, ZFX, KLHDC7A, SPTBN4, DNHD1, CRABP1, ACACB, DLL1, GADD45G, RFC2, SKA1, ODAD1, TMED1, RDH5, LIAT1, CHRNA2, TWF1, ZSWIM5, TMEM114, F5, NR2E1, CCDC178, CNTNAP3, ARL13A, MKI67,
UBE2D2, GCNT2, TEX56P, CASD1, GPANK1, CACNA1H, JAK1, SPATA2L, DNAH2, TMEM164, ATP2B1, FGD5, PRR16, FNDC9, CAPSL, AK7, NID2, FKBP10, WDR54, SOWAHA, SLC2A13, ZBBX, MXRA8, JAK2, CDH17,
RRP1B, AQP1, HPGD, RCC2, PENK, TIAM2, KLF2, PIERCE1, HNRNPA2B1, GOT1L1, HNRNPAB, SAMD15, RTKN, TTC21A, LRRC36, ENKUR, LPAR1, ZYG11A, OLIG1, MSI1, TPRG1, FYB2, SCMH1, COL8A2, FOLR1,
NEDD9, TOB1, IFT140, PRR32, SP2, CCNL1, UGT2B7, ZFYVE21, ADCY10, TTR, BIRC7, LMO2, SRRT, CYP2C18, CYB5R2, CD9, ZSCAN20, PALMD, BBS2, CLVS1, ZNRF1, TNFAIP6, SYNPR, TP53BP2, RNASE13,
TMEM107, TBX19, SORBS3, GAD2, LZTS1, GFER, U2SURP, DUSP13B, DNAAF3, FBXL13, PTBP1, ECEL1, DDX5, NRG2, RNASE4, WDFY1, STAT4, ID4, TBX6, THBS4, ZDHHC14, MCHR1, TMEM273, MS4A2, FAM229B,
BPIFB2, TDRD7, NCR1, KDM3B, BAIAP2, USF3, BZW2, GLCCI1, KHDRBS1, PYROXD2, ODAD2, CHST15, PGLS, ACTRT3, XRN2, LARP7, BPTF, SELENBP1, SERPINE2, ARX, ZC3H6, MME, CALML4, SDF2L1, RPL27,
GALNT13, SFI1, PRKCH, PKHD1, DUSP11, AK9, LRATD2, C20orf96, BAHCC1, GRIPAP1, CDH8, ARHGAP20, KIF9, CTSA, POU4F3, SMARCD1, CD47, C1QC, LYG2, RRAGD, DDX60, PCOLCE, TAX1BP3, CD68, TMEM72,
TIAL1, KIF11, TRIM47, PDE7B, HIPK1, TRPM3, ACER2, DGKH, PCED1B, NEXN, CRYBB3, SMIM14, GRIA2, INPPL1, LDLRAD4, NAT8B, NCAPG2, KCNK2, KCNA5, AKT2, NFKB1, PHC3, GRIK2

Low expression (629):
ATG7, SLC38A12, CHST6, APOA2, TMEM9B, SNAP91, MMAA, OLFM1, CSNK2B, SLC38A7, TAF1D, ARHGDIG, OPTN, CDS2, SHQ1, BCL7B, RNPS1, CNGA2, SEPTIN3, ZBTB24, MATN1, WDR25, SLC4A8, EMC9, RTN4IP1,
GEMIN4, PLA2G10, PRMT7, TAT, LAS1L, RTN2, VPS16, NUTF2, LAD1, LEP, NEUROD1, ALDH1L2, NUP42, LYSET, SLC6A14, MRPL18, STXBP1, ST8SIA5, MFSD6, GCK, HAUS8, DCTD, KLHDC2, CAMTA2, PPM1G,
ITIH1, CLN3, SPSB2, CNR2, SLC20A1, CHCHD6, DEGS2, HAX1, HECW1, SZT2, KIF1A, P4HA2, NSUN4, MAST1, DKK4, ZFP42, APBA1, SLC5A1, CDKL1, GNG3, G6PC1, APOC4, TRMT11, PADI1, DPH6,
CDK2AP1, TTLL12, TMEM150C, RDH12, LMO1, MIF, ADCY8, KLK3, TRMT6, ACOXL, ATM, DEPTOR, MEOX1, CLDND2, AARD, SPRR1A, RPS6KB1, TNFRSF21, CXCR2, BCL2A1, BORCS5, USP16, MRPL32, HSD17B2, PDK3,
TCEA3, IMPA2, DET1, RTN4R, ORAI1, MOGAT2, PELI2, SH3GL2, RWDD2B, GRM2, LSAMP, RABL3, SYT13, RNF40, UGT2B28, PEX14, MTHFD1L, CPEB1, AGAP3, RAB11FIP5, NAV1, EMILIN2, TSPEAR, TOMM40L, SLC17A4,
ARMCX3, CDKN2D, FGF19, AMPH, ZNF503, GNAT1, SFN, SRP68, GPR18, FKBP3, HSD3B1, MYSM1, NUP54, CASP8AP2, IKBKB, DGKE, TCERG1, SUDS3, GNPDA1, CLINT1, CCDC32, DYNC1I1, PFKFB2, PPP3R2, ERC1,
ADPGK, VPS18, STRBP, FETUB, TRAF7, PSTK, SIGLEC9, TMEM128, NAA15, EDEM1, LRRC61, USP8, NLRP5, KLHL32, CLOCK, ST3GAL3, NPNT, NRN1, UTP3, WIZ, SRP54, SCAMP4, ARMCX5, RNASEH2A, JAML,
COL4A2, RNF222, PFDN1, NUFIP1, KLC2, TAF5L, ITGBL1, BID, CRKL, RHEBL1, DNAJC6, PCDHA12, ENTR1, TNK2, TBX21, DRAM1, IMPG1, ARHGAP15, FOXI1, ARHGAP17, CLCC1, STMN3, PRMT6, CCDC127, CABYR,
THAP1, CCDC22, SLC2A8, POLR3K, TSR3, IGSF21, PAM16, GLS, RNF115, GTF2A2, GLUD1, TM6SF1, RNF19B, LHX5, ARRDC2, CENPQ, CASTOR1, MASTL, IL16, STK4, WARS1, TRIM25, TPP2, MYC, EHD3,
SERPINF2, ARHGEF1, ARL8B, CD34, WDR18, SPTB, DKKL1, SYNGR1, CAST, COG5, TXNDC15, CLYBL, YWHAH, RNF130, NOXRED1, PABPC5, NSDHL, B4GALT5, UCHL5, LRRC57, IRF9, CASP9, PPP2R2B, CS, MCM9,
HAPSTR1, BTBD3, GALNT1, MRPL47, ADAMTS7, FIBIN, RHBDF2, GINS4, C10orf88, MSH2, SENP5, STRIP1, MRPS2, BRD9, CIAPIN1, ZNF639, NIPBL, APOC2, FASTKD4, MARCHF1, HTR3B, RNF170, PTDSS1, KPNA4, SLC27A3,
PSMD2, SCAND1, KCNC4, RNF185, ABHD6, TANC1, CCDC136, INHBE, SATB2, USO1, PGM2, DENND4B, RGS18, EIF2B4, HECTD2, SLC5A11, CSDC2, CD83, EFNA3, PLA2G2C, MRPL46, CRBN, AARS1, ASF1A, MRPL48,
ZG16, LMBR1L, DUOXA2, MARCHF2, CASC3, XKR7, GK5, HEBP2, SNCB, GARIN5A, PRELID3B, CSNK1G2, BARX2, LMOD2, GPR180, CAPN1, TBCK, SNX11, SLC19A2, ZBTB48, PSMC3, SLC36A4, NTF4, SLC23A2, GABBR2,
APBA2, RHCG, SLC2A6, ALDH9A1, HK1, INAVA, C2orf76, ATP5IF1, SCPEP1, MED24, SDR42E1, CIP2A, SLC16A10, ART5, LRRN4CL, DENND3, CCL21, PLAC8, GLE1, EMG1, PPCS, RARA, LYNX1, RIMS1, SYP,
OFD1, SLC38A4, IDI1, MGAT5, ZNF395, HHATL, CNOT6, NDUFAF2, CHRD, FHOD3, GSTK1, PPM1A, CMTM4, SEMA4A, GPT, TOR1A, LASP1, WASHC5, PABPC4, INA, DNASE1L1, NDUFAF1, CDK16, IL1R2, COPA,
PLA2G4A, GDAP1L1, HACD1, ELAVL2, LMNA, HSF2, SLC9A9, NXPH4, SYN1, SLC30A3, RECQL5, EPHA10, COX11, AIMP2, SEC24A, ERGIC1, RIPK2, LRP3, CIBAR1, SEC23A, STEEP1, NECTIN1, PIK3AP1, PALM2AKAP2, LSM12,
SLC25A36, OCIAD1, RUSC2, SNPH, GLRB, GFPT2, SIRT5, GPATCH2, MS4A7, SLC25A46, MEPE, TLX2, SPATA2, EFR3B, USP18, TAF13, ACKR1, CORO1A, EPHA3, PDE4A, PLA2G4B, C11orf86, PRNP, STX19, NAPRT,
TMEM87A, PAK1, DNM2, SCNN1G, GALNT9, GLRX, IL5, SARM1, YEATS4, CBLN3, PSMB1, ZYX, NDRG3, NPDC1, DPH7, COX6B1, AKR1D1, AQP9, WWP2, CARMIL2, FBXO33, NDUFB4, SLC26A6, ACAD11, EIF1AY,
CCDC71L, B3GAT3, FH, TMX2, MEP1A, RHOH, PFDN4, GLYCTK, HMCN1, MTF1, RXYLT1, ALPG, DFFA, MTFP1, ZSWIM3, VDAC3, CA7, ASB5, LETMD1, ANXA1, SLC35G2, IGSF3, STX1B, TIMM10B, MAPK9,
EIF4G3, TAS1R2, PLG, HAUS4, FOXB1, TBXAS1, SLC47A1, PRMT3, GPN1, ATP6V1A, VSIG1, SKAP2, NECAB3, MPL, CHP1, PLCB3, DIPK1B, ANKRD1, HAPLN4, EPS15L1, KCNC2, DEPP1, TELO2, CPA1, SCN1B,
BRSK2, GPR55, HLA-DQA1, NVL, MYADM, GSTA3, ANTXR2, DNAH14, NKRF, OVGP1, KCNH7, SLC6A3, DCAF10, COPE, TFAP2A, KCNJ3, AOX1, ATP13A2, C2orf68, MAFG, SPON2, SLC25A22, TMEM41A, CNOT4, NSMCE1,
CANT1, PPM1L, NOP53, VMA22, ZNF420, MAP3K9, ATF4, ING5, IDNK, CETN3, CD40, TOPORS, APOA5, PAICS, DAXX, ADAMTS2, NCAPH2, APMAP, MRPL9, MAST2, WDR55, SLC2A4, TMPRSS11D, CD200R1, NAP1L3,
PHEX, GSTM4, D2HGDH, C1orf74, ZNF623, ARL16, KPNA3, PSMD4, CACYBP, CRIPTO, ABT1, DRG2, PCDHA7, PTPRU, AADAC, NOL11, LYRM1, SNRNP25, EDDM3B, SLAMF6, KCNJ6, HCK, BHMT2, SLC26A5, DDX25,
ITGA7, CD274, BTD, CCDC93, FBXO9, CTXN2, POLH, ABCB11, LHX4, EIF1B, PLSCR3, PRSS12, BCKDK, CDK14, NRTN, FNDC10, GINS1, FOXA3, AURKB, PSMB4, C1R, C1orf116, DHDDS, ARHGAP5, PPA1,
CYTH4, FLNB, SNX2, ACSL6, CNTD1, TUBD1, BTK, SMIM3, SETBP1, RAB29, TGFBRAP1, MGST3, B3GALNT2, ALKBH3, ZCCHC2, PGAP4, CRYGS, ARL8A, DPT, MGARP, TUBA3E, STX7, STMN2, CCT8, TIMM50,
HMOX2, CAPN9, RAG2, PHTF2
